Organism: Mus musculus
Source: PanglaoDB
Organ: Heart
Germ layer: Mesoderm

Canonical markers (95):
Acta1 Actc1 Actn2 Adipoq Adipor1 Adipor2 Adm Alcam Alpk3 Ankrd1 Aqp1 Art3 Asb2 Atp2a2 Bdnf Bmp4 Casq2 Ccn2 Ckb Ckm Ckmt2 Cpt1a Csrp3 Ctnnb1 Cxcr4
Des Eno3 Fabp4 Fgf2 Fgf23 Fhl2 Fmod Gata4 Gata6 Gja5 Gpihbp1 Hamp Hand1 Hand2 Hey2 Hmgb2 Hspb7 Jph2 Lox Mb Mfn2 Mhrt Mitf Mttp Mybpc3
Myh6 Myh7 Myh7b Myl2 Myl3 Myl4 Myl7 Myom2 Myoz2 Nexn Notch1 Nppa Nppb Nppc Pde1a Pde4d Pdlim5 Pln Pnmt Rbm24 Rrad Ryr2 Cd36 Sgpl1 Slc5a1
Sln Smpx Sorbs2 Sox18 Stc1 Strn Tbx20 Tcap Tnnc1 Tnni1 Tnni3 Tnnt2 Tpm1 Trdn Trim63 Trpv1 Ttn Txlnb Vldlr Zfpm2

Other markers (10):
Rbm20 Dmd Obscn Pygm Cox8b Speg Adprhl1 Nkx2-5 Coro6 Myom1

Cell type: Cardiomyocytes
